Set: Lung V2 (HLCA)-ann Level 4-Subpleural Fibroblasts
Species: Homo sapiens
Database: Enrichr library Azimuth 2023
Set type: marker genes of a cell type
Resource: https://azimuth.hubmapconsortium.org/

Genes (9):
MT1X NNMT SELENOM PLA2G2A MT1E MT1M COL3A1 C1R COL1A2
